# TFCP2L1 (transcription factor CP2 like 1)

Organism: Homo sapiens
Source: ChEA3 tissue library, pancreas
Content: genes co-expressed with the factor in samples of this tissue

Co-expressed genes (300):
CGB5, SCNN1G, KRT16P6, GOLGA6L2, OR4G3P, KRT14, CGB3, MYL2, SH3TC1, CGB8, ANKK1, EDN2, KRT17P1, KRT16, CTB-60B18.6, CGB2, MUC12, SCNN1B, KRT16P3, ROS1, A4GALT, KRT17P2, HS3ST3A1, ALOX15B, GS1-124K5.9,
RP11-539E17.3, LCE3D, CGB7, MT1P3, TLR2, CLCA2, OVCH2, AC255093.2, OR1X1P, KRT16P4, GPR68, KRT6C, IP6K3, CGB1, PDPN, ABLIM2, KRT16P5, RP11-260N14.1, RP11-574E24.3, OR5P4P, MAP3K6, CTB-60B18.22, DPPA2P4, IZUMO4, FSTL3,
LHB, RNF112, IVL, CCDC144CP, A2ML1, DISP3, ZBTB16, UCN2, IGLL4P, SLC4A3, MROH7-TTC4, PPP1R15A, HOXD10, ADPRHL1, PODNL1, CLEC18B, COL7A1, CRACDL, SIK1, SPTBN5, SEMA3F, MROH7, PRSS53, XDH, TRPV4,
DUOXA1, ARRDC2, MFSD2A, GDPD2, CH507-42P11.8, NTF4, RP13-347D8.1, TWIST1, OPN4, ADSS1, RPSAP52, ATP5MC1P6, RP1-47A17.1, RP11-89B16.2, DCST2, CRCT1, NMNAT1P3, CTD-2218G20.1, TNS4, ITPKC, C5AR2, CTB-60B18.10, GGT5, AC093162.5, KLC3,
SNRNP70, GAPDHP54, TSC22D3, RP11-314A15.3, CYP2D7, GTF2F2P1, CARD14, CARS1P2, RP11-468N14.12, RP11-615I2.3, KCP, RP11-309L24.4, TLL1, RP11-680G24.4, IGFN1, RP11-196G11.1, ELMO3, U82695.9, RNF175, RRAS, SELENOO, UBC, KLK14, NECTIN4, GS1-124K5.10,
HOXD9, YBX2P1, CSDC2, STRA8, ASPHD2, RP11-155N3.4, WASH6P, CTC-250P20.2, RP11-1070B7.2, TBC1D17, MRPS33P4, ZFP36, DUOX1, ECM1, AVIL, OR1X5P, SYT8, ADGRB1, RP11-33O4.2, WASH2P, RXFP1, SLC2A9, TG, FP325331.1, SLC38A5,
NAGS, BEAN1, IGLVV-66, SLC23A3, CLEC16A, RGS12, LCAT, MRTFA, RP5-996D20.3, COX6B2, CSNK1E, LCE3A, NUTM2G, FZR1, CPT1B, PDCL3P5, POM121L9P, MTND3P1, NR1D1, DNAH17, CYP2D8P, TIMP3, DRD4, CTD-3088G3.8, KANK4,
TNNI2, SLC17A7, WDR91, RP11-21G20.4, CYP2D6, FBXW4P1, MAN2C1, TMEM86B, SPHK1, XXBAC-B562F10.11, RP11-958N24.2, CH17-472G23.4, KLK2, PLXNA2, UBALD1, TANGO2, PLEKHN1, SACK1G, SPATA20P1, PER1, KRT6A, LPIN3, MAFK, FAM20A, SH3PXD2A,
IFITM10, SLC39A13, RP3-344J20.3, WBP1LP5, LZTR1, RP11-807C20.2, ZBTB17, ZNF841, PTPRU, AC007312.3, RP11-310H4.6, DNAJB2, KCNA7, DCST1, LIMK2, UBAP1L, PHYHD1, PLEKHG5, CAPN3, SUN2, SEC14L2, VPS28, AC104650.1, PTP4A1P3, PKP1,
TENM2, RPL29P14, AP000347.2, CEP295NL, RDH13, PMP22, MED15, PNKP, TRMU, CSPG4, HAPLN3, SH3GL1P2, RP3-342P20.2, SPON2, RP1-99E18.2, SORCS2, FO538757.1, CROCCP3, TOM1, CROCC, RP11-96C23.12, TUBGCP6, RABL2A, SFN, TFEB,
ANKRD20A1, CCDC116, NTF6B, THNSL2, GOLGA2P4, SPINK4, SCART1, KRT16P2, PIDD1, APBB3, MTSS1, RFX8, DGKA, BAIAP2, GHRHR, RP4-640E24.1, CC2D1B, ABTB1, SLC9A3P2, MTAPP2, STK11IP, SPDYE19P, DENND6B, CHKB-CPT1B, GNB1L,
WASH3P, AP001052.1, JMJD7-PLA2G4B, RP11-1081M5.3, MROH1, DDIT4, GMPPA, TIPE3, MYL5, CTD-2105E13.6, SLC26A6, ARAP3, RP3-340B19.5, CHKB, POLR2J2, CNOT12, PTHLH, TNFRSF25, DRC3, AMZ1, RPL7P46, ELN, NUTM2B, PPP1R12C, SH3GL1P1
